Organism: Homo sapiens
Source: Orphanet rare diseases and associated genes

Associated genes (1):
- RNF168 (ring finger protein 168): disease-causing germline mutation(s), PMID:21394101 PMID:19203578

Disease: RIDDLE syndrome
A rare, genetic, primary immunodeficiency disorder characterized by increased radiosensitivity(R), mild immunodeficiency (ID), dysmorphic features (D), and learning difficulties (LE).
Identifier: ORPHA:420741
Parent terms: is a Autosomal recessive cerebellar ataxia due to a DNA repair defect; is a Rare syndromic intellectual disability without multiple congenital anomalies/dysmorphic syndrome; is a DNA repair defect other than combined T-cell and B-cell immunodeficiencies
